Organism: Danio rerio
Source: FishEnrichr library GO Biological Process 2018
Set type: genes annotated to a Gene Ontology biological process

Genes (11):
rfng epha4a sfpq efnb3b mafba med12 notch1b notch3 egr2b mib1 efnb2a

Gene set: rhombomere boundary formation (GO:0021654)
